Compound: (R)-NITRENDIPINE
Species: Homo sapiens
Database: Probes & Drugs

Targets (12):
- CYP2C19 (cytochrome P450 family 2 subfamily C member 19): biochemical pActivity 6.6
- HIF1A (hypoxia inducible factor 1 subunit alpha): biochemical pActivity 5.7
- NFKB1 (nuclear factor kappa B subunit 1): biochemical pActivity 4.85
- TSHR (thyroid stimulating hormone receptor): biochemical pActivity 5.95
- MEN1 (menin 1): biochemical pActivity 4.4
- CYP2D6 (cytochrome P450 family 2 subfamily D member 6 (gene/pseudogene)): biochemical pActivity 4.6
- CYP1A2 (cytochrome P450 family 1 subfamily A member 2): biochemical pActivity 4.5
- MAPT (microtubule associated protein tau): biochemical pActivity 4.65
- THPO (thrombopoietin): biochemical pActivity 5.0
- CYP3A4 (cytochrome P450 family 3 subfamily A member 4): biochemical pActivity 5.2
- CYP2C9 (cytochrome P450 family 2 subfamily C member 9): biochemical pActivity 6.8
- KMT2A (lysine methyltransferase 2A): biochemical pActivity 4.4
